# SMYD3 (SET and MYND domain containing 3)

Organism: Homo sapiens
Source: ChEA3 tissue library, osteoblast
Content: genes co-expressed with the factor in samples of this tissue

Co-expressed genes (299):
ARMC9, PNPLA3, ENPP5, AC083855.5, ATP6V1C1, RP11-470B22.1, PPFIA1, DYRK3, GNPTAB, ABCA1, CYLD, OR2L13, SLC9A7, SIGLEC15, ATP6V1H, COL10A1, DCBLD2, DUSP3, CD36, ATP6V1A, ANKRD30B, CIMAP3, HS3ST2, CNIH3, GSAP,
CTSK, ASAH1, AMZ1, PALM2AKAP2, FRMD5, GM2A, SLC11A2, RP11-84O12.3, RP11-151H2.1, THEM7P, MTHFD2P3, FAP, ARHGEF3, MORN1, RALA, RP11-109G23.1, RRAGD, HSPD1P14, DUXAP9, ANKEF1, CTD-2320J21.1, HEXB, HDAC9, MMP15, ATP6V1B2,
LRRC8E, RP11-383B24.3, VAC14, KAAG1, CYB561A3, MOSPD1, AOPEP, VDAC1P10, TIMM8AP1, CTNS, LACTB, ZNF365, PLEKHM1, PGAM1P1, SERINC5, KIF13B, COL6A6, NTNG2, ENTHD1, RP13-977E11.1, KCNJ15, TRBV30, GLMP, NEK11, SLC31A2,
PTPN20, SPECC1, TRPV2, MEMO1P4, CLEC19A, GNS, NAV3, TMEM229B, CPED1, DNM1P33, OOSP1, MTRNR2L2, TMEM144, DISC1, MROH1, EEIG1, AC018512.1, STRIP2, FBXL13, AP5Z1, CPEB1, EPG5, TM4SF19, PNLIPRP3, AKR1C5P,
CARD6, RP11-496I2.5, TFEC, CPNE7, ATP6V0D2, RFLNA, SEC22B, FTCDNL1, H2BC18, VDR, ODAPH, ARHGEF28, C3orf85, NEK10, HTR2C, CEACAMP7, ALG1L14P, APOOP4, ARF4P4, B4GALNT2P1, BNIP3P23, CCNHP1, CFTRP1, MRPS35P2, MTCYBP11,
OR2L6P, OR2V1, OR5H7P, RBM48P1, RP11-265D20.1, RP11-342A23.1, RP11-585K6.2, RP11-856M7.7, AC063979.1, ASH2LP1, CTD-2049O17.1, NDUFS5P2, OR13C5, RP11-210L7.1, RP11-325O24.1, RP11-440D17.2, IL36B, CFL1P7, CTD-2309H9.4, GSTA11P, QTRT1P1, RP11-790I12.4, TRBV24OR9-2, AL589743.1, ZNF175,
MIPEP, IL36RN, IL36A, RP11-299H22.3, MORC1, RP11-541M12.3, HKDC1, DCDC2C, SCIN, COX5BP2, CUBNP2, SPRR2A, RP11-616K22.1, DUXAP8, ARMH4, PHOSPHO1, TANGO2, SOX17, H2BC21, AC007790.4, RP11-407A16.1, SPANXN3, IRX3, GJA9, RP11-403I13.4,
HRK, SLC26A1, FGGY, RP11-296O14.2, AC009518.3, FOLR3, GUCA1C, OR9I2P, DCDC2, STX3, UBE2D3P3, RP11-567O18.1, BATF, CNOT4P1, RP11-419M24.4, AC002429.5, FBXL16, RP11-353N4.5, CH507-42P11.8, RPEP6, OOSP2, CATSPERT, RP11-359B20.1, CYLC1, MTATP6P31,
OR4C15, RP11-131O15.2, DPP4, LPIN1, KCTD4, MCOLN3, CTD-2028E8.1, FAM117A, RAP1GAP, CRYM, GRAMD4P7, IBSP, FLVCR2, ADAMDEC1, HSPA9, MTRNR2L6, KRTAP2-4, RP11-241F15.9, MANBA, SLC25A3P1, CARS2, RP1-253B10.1, ARSG, RP11-261B23.1, IFNK,
MTND4P5, KCND2, SIGLEC9, LMO3, NF1P4, PIK3IP1, ANKRD20A5P, CXCL9, ACOT1, KCNA3, NRG1, ABAT, NAP1L2, PLXDC1, RP11-747H12.1, CYP11B2, KCNK15, RGS3, SNX10, CXADRP2, TRIM51HP, SLC45A2, XYLB, BROX, NEU1,
SOD1P3, RREB1, TNFSF4, DIRC1, LINC00674, RP11-301G23.1, C9, WIPI1, AC073135.7, SEPTIN14P13, SEPTIN14P3, SEPT14P9, SERPINA9, LA16C-60H5.7, SPRN, AMDHD2, CEACAMP10, DDO, FHIT, SPRING1, PLEKHA5, MTRNR2L4, SMCO3, ENPP7P12, CYB5R1,
BMP2K, MTCO3P24, SLC22A1, GBA1, SNAI3, FAM231D, PDP1, RRN3P3, KLHL3, MTRNR2L8, ADCY10, IFI30, ACSM5, SUPT20HL2, TNIK, RP11-310E22.6, OSBPL8, VPS53, FBXL2, FAM76A, AC010731.4, RASAL2, USP32, FRMD6
